Organism: Homo sapiens
Source: miEAA, NPInter mature

microRNAs (12):
- hsa-miR-1306-3p
- hsa-miR-204-3p
- hsa-miR-28-3p
- hsa-miR-30b-3p
- hsa-miR-30d-3p
- hsa-miR-30e-3p
- hsa-miR-452-3p
- hsa-miR-494-3p
- hsa-miR-670-5p
- hsa-miR-6893-3p
- hsa-miR-7-2-3p
- hsa-miR-760

microRNA set: RP11-135L13.4
